microRNA set: SLPI
Species: Homo sapiens
Database: miEAA, miRTarBase mature

microRNAs (25):
- hsa-miR-146a-5p
- hsa-miR-151a-5p
- hsa-miR-151b
- hsa-miR-1827
- hsa-miR-1910-3p
- hsa-miR-2115-3p
- hsa-miR-298
- hsa-miR-335-5p
- hsa-miR-361-5p
- hsa-miR-3929
- hsa-miR-4478
- hsa-miR-4649-3p
- hsa-miR-485-5p
- hsa-miR-5197-3p
- hsa-miR-6511a-5p
- hsa-miR-665
- hsa-miR-6758-5p
- hsa-miR-6780a-5p
- hsa-miR-6832-5p
- hsa-miR-6856-5p
- hsa-miR-6873-5p
- hsa-miR-6884-5p
- hsa-miR-7-5p
- hsa-miR-7160-5p
- hsa-miR-9500
